Timolol Action Pathway
Homo sapiens, PathWhiz, Enrichment Map gene sets

Identifier: PW000636

Genes (47):
- KCNK1 (potassium two pore domain channel subfamily K member 1)
- KCNA5 (potassium voltage-gated channel subfamily A member 5)
- RYR2 (ryanodine receptor 2)
- ATP1B3 (ATPase Na+/K+ transporting subunit beta 3)
- ATP1A3 (ATPase Na+/K+ transporting subunit alpha 3)
- SNTB2 (syntrophin beta 2)
- KCNJ4 (potassium inwardly rectifying channel subfamily J member 4)
- ATP1B2 (ATPase Na+/K+ transporting subunit beta 2)
- ATP1B1 (ATPase Na+/K+ transporting subunit beta 1)
- CHRM2 (cholinergic receptor muscarinic 2)
- ABCC8 (ATP binding cassette subfamily C member 8)
- SNTA1 (syntrophin alpha 1)
- KCNE2 (potassium voltage-gated channel subfamily E regulatory subunit 2)
- ALG10B (ALG10 alpha-1,2-glucosyltransferase B)
- KCNJ11 (potassium inwardly rectifying channel subfamily J member 11)
- PLN (phospholamban)
- KCND3 (potassium voltage-gated channel subfamily D member 3)
- KCNJ3 (potassium inwardly rectifying channel subfamily J member 3)
- HCN4 (hyperpolarization activated cyclic nucleotide gated potassium channel 4)
- CACNA1H (calcium voltage-gated channel subunit alpha1 H)
- ATP1B4 (ATPase Na+/K+ transporting family member beta 4)
- TPM1 (tropomyosin 1)
- ADRB1 (adrenoceptor beta 1)
- CACNA1C (calcium voltage-gated channel subunit alpha1 C)
- SLC8A1 (solute carrier family 8 member A1)
- ATP1A2 (ATPase Na+/K+ transporting subunit alpha 2)
- SCN5A (sodium voltage-gated channel alpha subunit 5)
- CACNA2D2 (calcium voltage-gated channel auxiliary subunit alpha2delta 2)
- KCNH2 (potassium voltage-gated channel subfamily H member 2)
- CACNA1G (calcium voltage-gated channel subunit alpha1 G)
- PRKAR1A (protein kinase cAMP-dependent type I regulatory subunit alpha)
- KCNJ5 (potassium inwardly rectifying channel subfamily J member 5)
- ATP2A2 (ATPase sarcoplasmic/endoplasmic reticulum Ca2+ transporting 2)
- SNTB1 (syntrophin beta 1)
- PRKACA (protein kinase cAMP-activated catalytic subunit alpha)
- ATP1A4 (ATPase Na+/K+ transporting subunit alpha 4)
- CACNB1 (calcium voltage-gated channel auxiliary subunit beta 1)
- TPM2 (tropomyosin 2)
- KCNJ2 (potassium inwardly rectifying channel subfamily J member 2)
- KCNIP2 (potassium voltage-gated channel interacting protein 2)
- ATP1A1 (ATPase Na+/K+ transporting subunit alpha 1)
- KCNQ1 (potassium voltage-gated channel subfamily Q member 1)
- KCNE1 (potassium voltage-gated channel subfamily E regulatory subunit 1)
- DLG1 (discs large MAGUK scaffold protein 1)
- KCNJ8 (potassium inwardly rectifying channel subfamily J member 8)
- FXYD2 (FXYD domain containing ion transport regulator 2)
- ABCC9 (ATP binding cassette subfamily C member 9)
